Organism: Arabidopsis thaliana
Source: Gene Ontology annotations
Aspect: biological process
Evidence codes: IBA biological aspect of ancestor

Genes annotated directly (1):
- RRP4 (ribosomal RNA processing 4): involved in, IBA

Further genes annotated to more specific terms (3):
AT1G54440, AT2G32415, AT5G35910

GO term: CUT catabolic process
The chemical reactions and pathways resulting in the breakdown of cryptic unstable transcripts (CUTs).
Identifier: GO:0071034
Synonyms: cryptic unstable transcript catabolic process
Parent terms: is a RNA catabolic process
Child terms with annotated genes: nuclear polyadenylation-dependent CUT catabolic process (3)
